Gene list: RAF-independent MAPK1/3 activation
Species: Homo sapiens
Database: Harmonizome dataset Reactome Pathways 2024
Link: https://reactome.org/PathwayBrowser/#/R-HSA-112409
Set type: pathway
Association: protein-pathway associations from curated pathways
Measurement: association by literature curation

Genes (23):
CDK1, DUSP1, DUSP10, DUSP16, DUSP2, DUSP4, DUSP5, DUSP6, DUSP7, DUSP8, DUSP9, IL6, IL6R, IL6ST, JAK1, JAK2, MAP2K1, MAP2K2, MAPK1, MAPK3, PEA15, PTPN11, TYK2
